PSAT deficiency
Saccharomyces cerevisiae S288C, Alliance of Genome Resources disease annotations

A serine deficiency that has material basis in deficiency of phosphoserine aminotransferase and is characterized by low concentartions of serine and flycine in plasma and cerebrospinal fluid.

Identifier: DOID:0050723
Synonyms: phosphoserine aminotransferase deficiency; PSATD
Parent terms: is a serine deficiency; is a microcephaly; is a visual epilepsy; is a Psychomotor Disorders
Evidence codes: IEA electronic annotation; ISS sequence or structural similarity

Associated genes (1):
- SER1 (O-phospho-L-serine:2-oxoglutarate transaminase): implicated via orthology, IEA based on PSAT1 (Hsa) | implicated, ISS based on PSAT1 (Hsa) PMID:37812589
